dihydropyrimidinase activity
Pseudomonas aeruginosa PAO1, Gene Ontology annotations

Catalysis of the reaction: 5,6-dihydrouracil + H2O = 3-ureidopropionate.

Identifier: GO:0004157
Parent terms: is a hydrolase activity, acting on carbon-nitrogen (but not peptide) bonds, in cyclic amides
Aspect: molecular function
Evidence codes: IEA electronic annotation; ISS sequence or structural similarity

Genes annotated directly (1):
- dht (D-hydantoinase/dihydropyrimidinase): enables, IEA; ISS
